# abnormal cardiac output

Organism: Mus musculus (genes given as human orthologs)
Source: Harmonizome dataset MPO Gene-Phenotype Associations
Set type: phenotype
Association: gene-phenotype associations from phenotyping studies of knockout mice
Measurement: association by various assays depending on phenotype

anomaly in the blood volume pumped by each ventricle per minute (stroke volume x heart rate) (Mammalian Phenotype Ontology, MP_0001627)

Genes (23):
PPARGC1A, NPPA, LEPR, KLF3, GIPC1, ELN, PDLIM3, TPH1, DDAH1, IDUA, TMOD1, KLK3, PDCD1, RXRA, MLYCD, APOE, RAF1, MAPK1, GJC1, PRKG1, MYH6, ARSB, NRG1

Link: http://www.informatics.jax.org/searches/Phat.cgi?id=MP:0001627
